Organism: Escherichia coli K-12
Source: Gene Ontology annotations
Aspect: molecular function
Evidence codes: IBA biological aspect of ancestor; ISS sequence or structural similarity

Genes annotated directly (1):
- ydgI: enables, ISS; IBA

GO term: arginine:ornithine antiporter activity
Catalysis of the reaction: arginine(out) + ornithine(in) = arginine(in) + ornithine(out).
Identifier: GO:0043858
Synonyms: arginine-ornithine antiporter activity; arginine/ornithine antiporter activity
Parent terms: is a amino acid transmembrane transporter activity; is a antiporter activity; is a carboxylic acid transmembrane transporter activity
